Organism: Homo sapiens
Source: Enrichr library Rummagene kinases
Set type: gene sets mined from supplementary tables of open-access papers
Resource: https://rummagene.com/

Genes (38):
- ARMC8 (armadillo repeat containing 8)
- GJB3 (gap junction protein beta 3)
- TBX2 (T-box transcription factor 2)
- CTAGE4 (CTAGE family member 4)
- RPS15 (ribosomal protein S15)
- PSD4 (pleckstrin and Sec7 domain containing 4)
- NEFL (neurofilament light chain)
- CSF2 (colony stimulating factor 2)
- POU4F2 (POU class 4 homeobox 2)
- TLCD3B (TLC domain containing 3B)
- CTAGE1 (cutaneous T cell lymphoma-associated antigen 1)
- GULP1 (GULP PTB domain containing engulfment adaptor 1)
- MEPE (matrix extracellular phosphoglycoprotein)
- ANKRD2 (ankyrin repeat domain 2)
- FDX1 (ferredoxin 1)
- CTAGE15 (CTAGE family member 15)
- DNPH1 (2'-deoxynucleoside 5'-phosphate N-hydrolase 1)
- CTAGE6 (CTAGE family member 6)
- USP2 (ubiquitin specific peptidase 2)
- SEC61A1 (SEC61 translocon subunit alpha 1)
- NXT2 (nuclear transport factor 2 like export factor 2)
- YIPF1 (Yip1 domain family member 1)
- CD300LG (CD300 molecule like family member g)
- UNC5C (unc-5 netrin receptor C)
- CHFR (checkpoint with forkhead and ring finger domains)
- MAP3K5 (mitogen-activated protein kinase kinase kinase 5)
- CBR4 (carbonyl reductase 4)
- DECR1 (2,4-dienoyl-CoA reductase 1)
- ERBB2 (erb-b2 receptor tyrosine kinase 2)
- SLC37A1 (solute carrier family 37 member 1)
- CTAGE9 (CTAGE family member 9)
- GRIN2B (glutamate ionotropic receptor NMDA type subunit 2B)
- BMAL1 (basic helix-loop-helix ARNT like 1)
- MAEL (maelstrom spermatogenic transposon silencer)
- CTAGE8 (CTAGE family member 8)
- PRMT2 (protein arginine methyltransferase 2)
- MIA2 (MIA SH3 domain ER export factor 2)
- PHKG2 (phosphorylase kinase catalytic subunit gamma 2)

Gene set: PMC3470785-NIHMS377161-supplement-3.pdf-321-CAMK2D CAMK2D
Study: PMC3470785
